NCI-H211
Homo sapiens, Harmonizome dataset COSMIC Cell Line Gene Mutation Profiles

Human small cell lung cancer cell line. (BRENDA Tissue and Enzyme Source Ontology, BTO_0004427)

Set type: cell line
Association: gene-cell line associations by mutation of gene in cell line
Measurement: gene mutation by data aggregation

Genes (565):
HLA-DPA1, WDHD1, DMD, FAM163B, TSPAN8, UGT1A1, TADA2A, SLC5A10, MYO7B, PEX16, RIMS1, UBR1, KCTD5, FOXA2, TRPM5, NRG1, NFE2L2, EPRS1, CCDC150, ARHGAP9, NPY4R, DNAH6, APOB, TCHH, CACNG7,
CHRNA3, KIAA1614, UBR4, MSLN, COX10, PRDM1, FOXK1, ILF3, SLC20A2, DNAH1, PTPRO, OTOG, ADGRF4, ZNF10, FOXR2, DDX31, YAE1, MORC1, GTPBP3, PDXDC1, KCNH7, EPAS1, FLRT2, SGK1, ARMC2,
GARS1, PNMA8B, DNM1L, MUC16, ZNF101, ARAF, PLCB3, NR1H3, ACSM4, SLC39A10, FCGR2A, PPM1F, C7, KAZN, CCDC39, OR10G3, FAM89A, ASNS, CARD9, USP26, TPR, RAPGEF3, TBX18, OAS3, BRPF3,
PSTK, MPEG1, SSX4B, MSH5, CDH16, DMBT1, SLC7A14, CEP164, TMEM132A, ITGA10, CDK7, HPS5, PARD3, RHAG, LRRC36, RABEPK, ZNF205, CDH23, MUC2, DNASE2B, RYR3, HSPA1L, ABCA8, IMP4, KRTAP8-1,
LRRC53, TEP1, MTO1, EDN3, ABCC6, NACA, ZNF146, NPAS3, MXRA5, OGDHL, TCF4, LSM3, TAB2, DDX18, CHRM1, IFI44L, ALAS2, ANK2, FAM135B, MUC19, SERPINB3, WNT10A, SLC60A2, RIPOR1, MTOR,
NFIX, FRAS1, TLR8, OR5M8, CFAP65, MIX23, TSC2, OR4N4, PRKCZ, MAPK7, RNF4, PTPRU, NOTCH3, PACSIN3, SMARCE1, GCM2, ZSCAN5C, PSIP1, MTMR4, GPX3, ARHGEF9, PTPRS, MYH15, ITPA, USH2A,
UNK, KRT26, GAS2L3, LCNL1, OBSCN, ATF1, CNTLN, KMT2D, KIAA1671, NLK, MAPKAPK5, MAN1A2, SERPINB7, CHRDL1, CACNA1D, RAB19, PZP, TJP2, PSMC6, BICD1, UNC80, CUL7, PLOD2, CXXC1, HSPB8,
NFAM1, ALX4, KCTD16, SRSF2, PRDM15, ZNF76, TBC1D15, LTO1, ADAMTS7, CYRIA, RPL13A, SPEF2, ZNF318, FBF1, CDH8, CCDC154, REG3G, BLOC1S1, MEPCE, NMUR1, ANKRD11, USPL1, REG3A, TNXB, NTSR1,
COL11A1, UBN2, CUZD1, GAS2L2, PKD1L2, MYADM, UTP4, TMEM131, BRPF1, SYNE2, PRAMEF4, PABPC4, NAA15, LAMA4, CDH3, DNAH9, PRKACA, ZNF224, NHSL3, FGGY, RPS6KC1, SPINK5, BRD1, SIGLEC12, ADCY1,
ARG2, FAM234A, PCDHGB7, ZNF227, LRP2, HSPA2, CRIM1, KRT6C, TONSL, NOTCH2, ADAMTS8, SNX13, CLEC4F, SGK2, POU2AF1, PLOD3, NBPF10, GGT7, MAN1C1, OR8K1, TSSK6, DSEL, ZFYVE9, TTN, ZFHX4,
TEK, TRMT2A, TSGA10IP, RBFOX3, F8, RGPD3, PAPPA, FKBPL, KCNT2, SFPQ, ZNF157, TBC1D19, MS4A8, AWAT1, PABPC1, OR9Q2, KIR3DX1, CDC5L, STK4, CSMD1, DDX4, SMPD1, ANXA13, WNT6, RTTN,
ZNF536, GRID2IP, SMCR8, PAK4, FBXW9, EGR1, GPR162, ZNF300, ACSM2B, ORM2, MSLNL, LMBRD2, OR52M1, DENND1B, LDAF1, DPY30, RNF168, ZNF248, PTPN7, FXR1, ACTN1, RARA, DOK2, DNAJC5G, EP400,
HIVEP1, PTPRF, TENM4, TEX11, NOP14, PRB4, PTPRB, CR1, LGALS12, COL4A5, NFKBIB, NAV1, BAHCC1, SLC17A2, MAP1A, FAM3C, KCNC4, OR1B1, UTP6, PCDH15, LDB2, SLC17A8, VPS72, CPT1C, NPC1,
SLC39A9, ZUP1, FMN2, ABCB1, SYNC, PIK3CB, TP53, GALNT8, SSX4, AGMO, PCDHA9, ROS1, DCHS1, ADAM19, PAEP, SLC39A11, SLC35E3, VWF, PRR5L, CASP14, IMPG2, PCF11, SLC4A7, NTNG2, MED1,
TMEM143, HIBCH, FRMPD1, SLCO6A1, CMIP, PAK1, KIAA0319L, TTPAL, P2RX7, RIN2, MBTPS2, KIF2B, TBR1, MYLK3, NT5C1A, SLC34A2, GGCX, MAP3K21, PDHX, IGSF3, SORCS1, DNAH8, DOCK8, CERKL, ITGA9,
SLC8A3, F9, DYRK3, ZCCHC7, HUNK, ZNF492, NAP1L2, KRT34, ADARB1, OGFOD2, ADRM1, PRRC2C, ARHGAP32, CLOCK, COL6A6, GLI2, PLA2G5, PABPC3, PIBF1, ANKRD36C, PTPN11, EIF4G2, MMP17, OR12D2, AQR,
GPR149, CLPTM1, CRIPAK, RABL2A, ITPR3, PLPPR1, GLG1, UBQLN3, FCRL4, TRIM66, RHOH, SALL1, SELP, SIGLEC10, WIZ, TBC1D31, PKD2L1, HRNR, DUSP10, ZNF180, ATOSA, CDC42BPB, SPAG1, NEFM, DAGLA,
CEL, KRTAP5-10, MEGF6, HYOU1, CNTN1, ROCK1, SVIP, ARHGEF37, UBN1, SLC4A1, CCDC93, CPAMD8, MUC4, ESCO2, NOS2, PLIN4, SLC2A4RG, EDEM3, EXOC3L4, FBXO17, ERN2, HYDIN, LRP1B, PARS2, GLOD4,
SLC2A13, ARHGAP6, LCE4A, PARD6B, SOAT2, PCDHGA4, VWA3B, FERMT3, RSRC2, MUC12, KNDC1, KCNC2, ABCC12, OR4K1, CLPB, PKHD1, SMPD3, SPARCL1, PVR, BAP1, DDI1, PLPP3, GART, CREBBP, PCDHGA5,
FAM187B, H3C6, KIT, THSD1, ACTL6B, TMEM106B, IDE, F5, BOD1L1, CLIC5, CACNA1C, NUTM2G, PTCH1, XIRP2, L3MBTL1, SLC35F4, TRANK1, RAPGEFL1, TYR, CADM1, CECR2, PRP4K, PRAME, FLG, PALM2AKAP2,
ZNF81, MORC3, ABCA6, PCYT1B, EPHA7, NUDT14, ZDHHC17, ATP13A4, BMP15, SRRT, WDTC1, ZNF618, ST3GAL3, ZRANB2, DCAF4, CFAP74, ABCA13, CIDEB, ATP8B2, PFN2, DISP1, MADD, TEC, SPHKAP, VWC2L,
TMEM71, BTAF1, VSIG10, HNRNPF, NOL12, ABCC8, ARID2, KRTAP5-3, SLC30A6, OLFML3, TRPC5, PCGF5, EAF2, ARHGEF12, SDK2, MYO1B, PCSK2, LEMD2, PYGO2, CHGB, DR1, PKD1L1, KRTAP10-3, TK2, HFE,
IL17C, ANKRD30A, CLCC1, POLQ, FSCB, PDGFRA, KPNA5, GRM3, HTR3C, ABCC1, QSER1, ZNF446, FPR1, CADPS, DOP1B
